Organism: Macaca mulatta
Source: Gene Ontology annotations
Aspect: biological process
Evidence codes: IBA biological aspect of ancestor; IEA electronic annotation

Genes annotated directly (1):
- CHCHD5 (coiled-coil-helix-coiled-coil-helix domain containing 5): involved in, IBA

Genes annotated directly: involved in, IEA (7):
COQ10A, COQ10B, LYRM7, NDUFS1, NR4A3, SDHB, SLC25A13

Further genes annotated to more specific terms (166):
A0A5K1VQ37 PINK1 LOC702309 ATP8 ATP5ME CS PDHX PARP6 TPI1 ACO2 PGAM2 SDHAF2 PDHA2 COX7C MDH2 ATP5F1E IDH3G LOC704249 PFKP SIRT3 NDUFS8 COX6A2 PKLR OGDH ATP5F1D
BPGM ENO1 COX1 HK2 COX5A PDHA1 UQCRH L2HGDH OXA1L NDUFV3 NDUFS4 PPARGC1A TOPORS pgi LOC700087 DLST COX3 LOC705178 PFKFB2 A0A1D5R147 NDUFA10 COX7B2 A0A5F8AJS7 GCK A0A1D5RG69
ATP5F1A MFN2 LOC710798 ETFB PDHB IDH2 LOC707227 HK3 SLC25A51 NDUFA11 MTFR1L MBD3 GAPDH LOC711326 NDUFB6 SDHC STOML2 A0A5F7Z7D4 NDUFC2 NDUFS3 MT-CO2 PFKL MTFR1 GPI ND3
ALDOC PGK1 SDHA NDUFA7 SDHD CYC1 NDUFA5 ENO3 NDUFV1 ALDOB ND2 PGAM1 SUCLG2 PLEC COX6C F6ZYK2 LOC701966 ATP5MG CYCS F7G769 COX7A2 ND4 NDUFB9 NDUFV2 UCP2
LOC696959 COX4I1 NDUFA8 ND5 LOC714548 IDH3B COX8C UQCRB COX5B UQCRQ IDH3A PGK2 AIFM2 COX4I2 A0A5F7ZTZ8 NDUFS6 OGDHL ETFA NDUFB8 A0A5F8AKN5 IDH1 MTFR2 PKM PFKM F7GMK9
F7CRT4 HKDC1 HK1 ND1 GAPDHS COX7A1 NDUFS2 MIMS2 C12H2orf69 ADPGK ENO2 UQCR11 LOC721639 ETFDH NDUFB3 COX7A2L COX2 CYTB A0A5F8AHJ1 ATP6 NDUFS7 FH ATP5PF ENO4 A0A5F7ZJ50
COX8A LOC696956 NDUFB2 ALDOA SUCLG1 ATP5F1C ATP5F1B SUCLA2 VPS54 COX7B DLAT DLD A0A1D5RE69 NDUFA12 LOC694593 ND4L

GO term: cellular respiration
The enzymatic release of energy from inorganic and organic compounds (especially carbohydrates and fats) which either requires oxygen (aerobic respiration) or does not (anaerobic respiration).
Identifier: GO:0045333
Synonyms: oxidative metabolic process; oxidative metabolism
Parent terms: is a energy derivation by oxidation of organic compounds
Child terms with annotated genes: aerobic respiration (158); respiratory electron transport chain (84)
